Set: diplotene absent during oogenesis WBPhenotype:0001954
Species: Caenorhabditis elegans
Database: WormEnrichr library Phenotypes WormBase 2018
Set type: genes associated with a phenotype

Genes (107):
ani-2, arf-1, atp-1, atp-4, C05C8.7, cap-1, chs-1, copa-1, copd-1, csn-6, ctps-1, dhc-1, E03H4.8, eef-1A.1, eftu-2, eif-2beta, eif-2gamma, eif-3.C, eif-3.I, erfa-1, erfa-3, fasn-1, gld-1, grl-10, his-47,
his-57, his-61, his-65, his-68, hmgr-1, hmgs-1, hsp-1, inx-14, inx-8, inx-9, kdp-1, lin-41, lpin-1, lsm-5, mek-2, mog-5, mpk-1, mup-4, nmt-1, noca-1, npp-7, ostb-1, paa-1, pat-4, pcf-11,
rab-1, ran-1, rbx-1, rpl-10a, rpl-12, rpl-13, rpl-15, rpl-17, rpl-19, rpl-26, rpl-30, rpl-31, rpl-39, rpl-6, rpl-9, rplp-0, rps-10, rps-15, rps-16, rps-19, rps-2, rps-20, rps-21, rps-23, rps-26,
rps-27A, rps-3, rps-3A, rps-5, rps-6, rps-7, rps-8, rps-9, rpsa-1, rrsr-1, sar-1, sec-24.1, snr-4, snr-5, snr-6, snr-7, spk-1, T01C3.11, tads-1, tba-1, tbg-1, trcs-1, trcs-2, ubq-2, vha-11,
vha-19, vha-4, vps-4, wee-1.3, Y32G9B.1, Y48G8AL.7, ZC434.4
